# hydrolase activity, acting on acid anhydrides, in phosphorus-containing anhydrides

Organism: Gallus gallus
Source: Gene Ontology annotations
Aspect: molecular function
Further genes annotated only to more specific terms: 591
Evidence codes: IEA electronic annotation

Catalysis of the hydrolysis of any acid anhydride which contains phosphorus.

Genes annotated directly: enables, IEA (8):
BLM, BRIP1, DDX11, DHX29, NUDT1, NUDT19, NUDT7, RTEL1

Identifier: GO:0016818
Parent terms: is a hydrolase activity, acting on acid anhydrides
Child terms with annotated genes: pyrophosphatase activity (597); cyclic-GMP-AMP hydrolase activity (2)
